LAMELLIPODIUM MEMBRANE
Homo sapiens, Enrichr library COMPARTMENTS Curated 2025

Set type: proteins located in a subcellular compartment
Resource: https://compartments.jensenlab.org/Search

Genes (10):
ANTXR1, CD44, SLC39A6, ITGB3, SYNE2, PLEK2, ITGAV, VASP, PDPN, SLC25A23
